# neurofilament bundle assembly

Organism: Danio rerio
Source: Gene Ontology annotations
Aspect: biological process
Evidence codes: IBA biological aspect of ancestor

The assembly of neurofilaments into bundles, in which the filaments are longitudinally oriented, with numerous crossbridges between them. Neurofilament bundles may be cross-linked to each other, to membrane-bounded organelles or other cytoskeletal structures such as microtubules.

Genes annotated directly: involved in, IBA (4):
nefmb neff2 nefma nefla

Identifier: GO:0033693
Synonyms: NF bundle assembly
Parent terms: is a intermediate filament bundle assembly
